Organism: Homo sapiens
Source: Harmonizome dataset CCLE Cell Line Proteomics
Set type: cell line
Association: gene-cell line associations by differential expression of genes across cell lines
Measurement: protein expression by mass spectrometry

Genes (347):
SMTN, IMPACT, FOXJ3, CRIP2, HMOX1, VAMP8, DUS2, ABCA3, STAT2, APOD, CEP350, CLEC11A, RUNX2, CASP9, CCP110, GSK3A, SDSL, CAMSAP1, TBC1D4, NAA35, S100A16, EYA3, TCF12, TOPBP1, ETS1,
BRD9, SYNE1, MKRN2, SNAPC2, NFIB, WDSUB1, ZNF407, ZNF408, GNPTG, NUDT8, BLOC1S5, WBP4, MOB1B, SOAT1, CDC25C, POLE, RAD21, CCDC50, PIK3C3, TTC39B, BIN3, ANKIB1, DNAJB2, GTPBP4, KDELR1,
RAB9B, PSMA6, FN3KRP, POP4, KRT3, ATP6V1F, CRYZL1, ZSCAN26, DGKA, NDFIP2, PHLDA2, LRIG2, CLTA, TMCO6, NNT, GRHL2, GLUD1, PLEKHF2, FHIP2B, DUSP3, PDCL, MIS18BP1, RPL27A, HMGA1, ARMC6,
CNN3, TOM1L2, SPRR3, RBM41, XRCC6, NDRG1, RIMOC1, L2HGDH, EXOC3L4, KANK4, AAR2, PRKCQ, ZWILCH, FOCAD, ABLIM1, RBM25, SNCB, MYDGF, EIF4G2, ARHGAP32, LRPAP1, GMPR2, PGRMC1, ZNF106, PPID,
UNC45A, ABL1, AARSD1, SARDH, ZNF177, SFSWAP, ACP3, GLYR1, MRPL10, ANKZF1, TRAPPC4, C9orf78, YJU2, VPS18, LPCAT3, PIP4K2A, STX17, NUP214, TMEM62, CLDN3, MLEC, NOLC1, RALGAPB, UBA5, MAPK7,
SF3B2, ZNF687, ISG15, ARHGEF5, ATF6B, RSL1D1, HDGFL2, PSMB6, ACOT7, PRR14, ENSA, C1QBP, DDHD2, MICAL1, TLR9, IFIT2, RPL21, PPP1R13L, CC2D1B, POLR2H, COG2, CDT1, TLN1, TOPORS, QRICH1,
LRRC8D, CBFA2T3, THBS1, BRMS1, TELO2, DBNL, CCL14, KYAT3, PFKFB3, ESRP1, VAPB, G6PD, TRIM14, ZWINT, MANEA, MUC1, ERP29, TTC12, YTHDF3, NUP54, AHDC1, PHLDB3, LIG1, CLPTM1, AJUBA,
IPO11, LYST, HID1, ZKSCAN8, BUD13, POFUT2, FBXW7, STAT3, RFC5, AGO2, EPHB2, EHF, MAP2K4, DPF2, WDFY3, DEFA6, RANBP10, ITM2B, SARM1, CCAR1, RNF185, AKAP13, RTF2, RBKS, GSPT1,
CGNL1, DCAF6, TRMT61A, MSRA, ARFRP1, ZNF148, PREPL, STK38, PEX19, CNKSR2, ERCC6L, PRSS8, ALKBH4, AAMP, HLA-B, RAD51, CDC23, GABPA, C2CD2L, PUM3, PSMD10, CCNA2, NEU1, NUP35, ARGLU1,
KAT6A, CLIC3, RHOD, ABHD6, NDUFS1, NTAN1, USP7, SMARCC2, SEPTIN8, NAGK, CCNT2, FKBP4, NUDT15, ATP5PD, PREP, XPO7, PUF60, G3BP1, SARAF, FMR1, ATP2A3, HEATR6, NPAT, SYTL2, MAP3K4,
ANKRD17, VARS1, CDK6, RAB7A, AP3S1, HAUS6, GSE1, UBQLN1, CRACDL, RPL27, SRGAP3, NFX1, NDUFA7, MYH9, STS, BCOR, TIMM10, DYNC1LI1, ACBD3, NHSL1, NLRP2, C17orf75, PGK1, VTA1, R3HDM1,
ZDHHC21, THUMPD2, NDUFAB1, TNIK, PNN, MTHFD1L, ZDHHC13, ARPC5L, MMP14, TMEM131, ATP11A, DNAJC16, ITGB8, MGAT4B, NXN, ALDOA, SHC1, NGRN, HSD17B11, BICD1, DCTN3, WDFY1, CNOT12, HKDC1, ARL3,
WDCP, CCDC102A, CYFIP2, UBE2L3, FAM32A, WDR1, JMJD1C, ITM2C, NDUFB6, CSTB, NUP93, NDUFV3, AK1, PRDX6, IFT27, IMMT, PNO1, CIP2A, SLC37A4, CALU, AKT1S1, PSMD12, HDLBP, CHD1, GNA12,
LIPE, SDE2, PPP2R5D, FAF1, TTC17, EIF4B, APOBEC3G, LRIG3, BCKDK, GOLIM4, SAP18, EMSY, ERI1, WRN, TPD52L1, NUP133, TMEM209, CHTF8, NOL6, GCK, ZNF609, UTP23

Gene set: NCIH460_LUNG
Large Cell Lung Carcinoma cell line (Cancer Cell Line Encyclopedia)
Link: https://depmap.org/portal/cell_line/NCIH460_LUNG
